Organism: Homo sapiens
Source: miEAA, NPInter mature

microRNAs (37):
hsa-miR-1256, hsa-miR-1324, hsa-miR-138-2-3p, hsa-miR-16-1-3p, hsa-miR-185-3p, hsa-miR-1909-3p, hsa-miR-2110, hsa-miR-2278, hsa-miR-23a-3p, hsa-miR-23b-3p, hsa-miR-30c-1-3p, hsa-miR-30c-2-3p, hsa-miR-3151-5p, hsa-miR-3154, hsa-miR-3157-5p, hsa-miR-3166, hsa-miR-3173-3p, hsa-miR-3175, hsa-miR-3202, hsa-miR-363-3p, hsa-miR-4271, hsa-miR-4306, hsa-miR-4458, hsa-miR-449b-3p, hsa-miR-4500,
hsa-miR-484, hsa-miR-486-3p, hsa-miR-505-3p, hsa-miR-544b, hsa-miR-608, hsa-miR-637, hsa-miR-650, hsa-miR-877-3p, hsa-miR-92a-2-5p, hsa-miR-933, hsa-miR-936, hsa-miR-98-5p

microRNA set: PLD3
